Organism: Candida dubliniensis CD36
Source: Gene Ontology annotations
Aspect: molecular function
Evidence codes: IEA electronic annotation

Genes annotated directly (2):
- CD36_13060 (uncharacterized protein): enables, IEA
- CD36_61340 (uncharacterized protein): enables, IEA

Further genes annotated to more specific terms (19):
CCT2 CCT3 CCT5 CCT6 CCT7 CCT8 CD36_42650 CD36_73680 HSP60 HSP70 HSP90 KAR2 LHS1 MSI3 SSA2 SSB1 SSC1 SSZ1 TCP1

GO term: protein folding chaperone
Binding to a protein or a protein-containing complex to assist the protein folding process.
Identifier: GO:0044183
Synonyms: protein binding involved in protein folding
Parent terms: is a molecular_function
Child terms with annotated genes: ATP-dependent protein folding chaperone (19)
